Organism: Homo sapiens
Source: miEAA, miRPathDB GO Biological process mature

microRNAs (13):
hsa-miR-146a-5p, hsa-miR-381-5p, hsa-miR-451a, hsa-miR-1277-3p, hsa-miR-29a-3p, hsa-miR-221-3p, hsa-miR-203a-3p, hsa-miR-125a-5p, hsa-miR-223-3p, hsa-miR-125b-5p, hsa-miR-29b-1-5p, hsa-miR-1181, hsa-miR-503-3p

microRNA set: receptor signaling pathway via STAT
